Organism: Bos taurus
Source: Gene Ontology annotations
Aspect: biological process
Evidence codes: IEA electronic annotation

Genes annotated directly (2):
- SEMA4D (semaphorin 4D): involved in, IEA
- RHOA (ras homolog family member A): involved in, IEA

Further genes annotated to more specific terms (1):
- FBN2 (fibrillin 2)

GO term: bone trabecula morphogenesis
The process of shaping a trabecula in bone. A trabecula is a tissue element in the form of a small beam, strut or rod.
Identifier: GO:0061430
Parent terms: is a trabecula morphogenesis
Child terms with annotated genes: bone trabecula formation (1)
